TG(20:4(5Z,8Z,11Z,14Z)/20:2n6/18:4(6Z,9Z,12Z,15Z))
Homo sapiens, Harmonizome dataset HMDB Metabolites of Enzymes

Link: http://www.hmdb.ca/metabolites/HMDB54204
Set type: metabolite
Association: protein-metabolite associations by manual literature curation
Measurement: association by literature curation

Genes (34):
- LPL (lipoprotein lipase)
- CES1 (carboxylesterase 1)
- CEL (carboxyl ester lipase)
- PLB1 (phospholipase B1)
- APOC3 (apolipoprotein C3)
- DGAT2 (diacylglycerol O-acyltransferase 2)
- LIPF (lipase F, gastric type)
- PNPLA4 (patatin like domain 4, phospholipase and triacylglycerol lipase)
- CPT1A (carnitine palmitoyltransferase 1A)
- SLC27A1 (solute carrier family 27 member 1)
- PNLIPRP1 (pancreatic lipase related protein 1)
- APOE (apolipoprotein E)
- CPT1B (carnitine palmitoyltransferase 1B)
- CD36 (CD36 molecule (CD36 blood group))
- MTTP (microsomal triglyceride transfer protein)
- CETP (cholesteryl ester transfer protein)
- APOB (apolipoprotein B)
- PNLIPRP2 (pancreatic lipase related protein 2 (gene/pseudogene))
- P4HB (prolyl 4-hydroxylase subunit beta)
- LIPG (lipase G, endothelial type)
- PNLIP (pancreatic lipase)
- APOA1 (apolipoprotein A1)
- MOGAT3 (monoacylglycerol O-acyltransferase 3)
- PNPLA3 (patatin like domain 3, 1-acylglycerol-3-phosphate O-acyltransferase)
- MGLL (monoglyceride lipase)
- LIPC (lipase C, hepatic type)
- LIPA (lipase A, lysosomal acid type)
- MOGAT1 (monoacylglycerol O-acyltransferase 1)
- MOGAT2 (monoacylglycerol O-acyltransferase 2)
- CPT2 (carnitine palmitoyltransferase 2)
- APOA4 (apolipoprotein A4)
- DGAT1 (diacylglycerol O-acyltransferase 1)
- APOA5 (apolipoprotein A5)
- LIPE (lipase E, hormone sensitive type)
